Transcription factor: NFYA (nuclear transcription factor Y subunit alpha)
Species: Homo sapiens
Database: ChEA3 tissue library, lymphatic
Content: genes co-expressed with the factor in samples of this tissue

Co-expressed genes (300):
MAPRE2, SYNRG, METAP1, ZNF827, CYFIP2, HMG20A, SLTM, CEP135, IL23A, FIP1L1, TP53BP1, MED1, N4BP2, SERTAD2, CRLF3, CNOT6, ZNF24, TESPA1, ZNF184, RAB39B, METTL14, DCAF17, SMARCC1, CTR9, VEZF1,
SLC7A6, USP37, ABI1, DDX46, SDAD1, ZBTB2, ZNF92, PARP11, TLK1, EMSY, THRAP3, RAB8B, TRDMT1, JAKMIP2, MSH3, C1GALT1, ACTR8, MAPRE1, CASP2, CCDC77, GPATCH8, WDR53, ZNF292, WDR48, HNRNPR,
PAPOLG, PDS5A, TCEANC2, JARID2, ZBTB6, DHX9, ZNF33B, EPS15L1, LCK, PRPF38A, ZNF182, SMARCC2, IREB2, TRAPPC11, RBM12, MTBP, GALNT8, TMEM131L, GUF1, NEK4, FAM117B, CTDSPL2, WAC, UIMC1, USP4,
ZNF227, LIN54, IRF2, SH3KBP1, BCLAF1, KLRK1, GDF11, EPC2, RBL1, ZBTB1, POLH, FYTTD1, DCAF1, YME1L1, SCAF4, NEMP2, ZNF85, DCAF7, PLEKHA8P1, RBM23, SPC25, PHIP, ARHGDIB, USP7, FBXO38,
ZNF41, DDX6, CNOT8, GMEB1, TRIM34, CNTRL, MOB1B, ZSCAN25, SAMTOR, INTS4, ANXA6, TAF3, CHD8, DCLRE1C, KIF15, MORC3, HNRNPRP1, ZSCAN29, TDP1, PSEN1, DROSHA, TP53, APOBEC3C, ACSBG1, SDE2,
UBXN7, POGK, ZNF606, RFX7, MATR3, SLC37A1, MAML2, ATF1, CHD1, ZSCAN12, USP1, SBNO1, MEX3C, YWHAZ, KMT2E, TRIM32, AC017081.1, AC017081.3, STK26, SEPTIN6, WDR76, HNRNPA1P6, OSBPL3, INIP, TBCK,
ZC3H13, DNMT3A, DGKA, SLC7A6OS, VPS4B, STAU2, PDS5B, TFIP11, ZNF430, EBLN2, ZIK1, NSD1, NEK1, CPAP, ATAD2B, CBX1, TXLNB, PRORP, HSF5, KAT6B, SLU7, MAML1, RNF111, CNOT1, UBXN4,
POLR2B, PHF3, RSBN1, RNF43, DDX27, ZNF142, ZKSCAN5, TRAF6, DR1, PBRM1, MCM6, CTCF, ZSCAN16, PHF21A, ZKSCAN4, INPP4A, CLINT1, LAIR1, SMARCE1, ZNF217, MCM8, HNRNPA1, TCP11L1, ZNF681, ZC4H2,
CWC27, BIRC3, XRCC1, ZNF737, NUP50, ARID1A, SLAIN2, CD3E, BICRAL, LEO1, PHF8, ZNF384, PAXIP1, TRAT1, DCP1B, PACC1, THAP5, PKIA, DCAF5, FAM193A, NUP153, RSF1, ZNF317, CMTM1, SP4,
ARL14EP, RPAP3, ZNF134, ACTR3, ARHGAP25, C10orf88, KDM4C, PTPRC, ZKSCAN8, ZNF689, LGSN, SCAPER, ZNF461, UBXN2B, TOP2B, SAMD9, IL27RA, ANKRD17, PLCXD2, BRD10, ZNF501, DPF2, SFMBT1, THAP2, NEMF,
RBAK, TSPYL4, UBR1, MKRN2, BRPF1, CDCA7L, CEP78, CHD2, ARID4B, TMEM184C, USP47, PROSER1, CCDC97, MAT2B, MFHAS1, HNRNPA2B1, PIK3R4, PPP1R17, ATRX, DARS1, MMGT1, CCT6A2P, IKZF2, HELZ, PHC1P1,
AP3B1, TUT4, RAD18, TCOF1, CWF19L2, IWS1, ZNF671, IKZF1, BOD1L1, TSTD2, UTP15, SENP1, ABCF1, COG2, ZNF100, PINX1, SMC1A, FIRRM, ZNF284, CCR6, AQR, ZNF654, KLHL28, LRRTM4, RFC1
